KLK13 (Homo sapiens): relations recorded in curated interaction databases

KLK13 interacts with A2M (BioGRID) [PMID 14687906]; CCR1 (BioGRID) [PMID 33961781]; FNDC5 (BioGRID) [PMID 33961781]; LDLRAP1 (BioGRID) [PMID 33961781]; SERPINA3 (BioGRID) [PMID 14687906]; SERPINB6 (BioGRID) [PMID 26186194, 33961781]; SERPINE2 (IntAct/BioGRID) [PMID 26186194, 28514442, 33961781]; SERPINF2 (BioGRID/HPRD) [PMID 14687906]; TIGAR (BioGRID) [PMID 33961781].